adult head (part 6 of 6)
Drosophila melanogaster, Alliance of Genome Resources curated wild-type expression

Head of the adult organism.

Identifier: FBbt:00003007
Parent terms: is a head; is a adult tagma
Child terms with annotated genes: adult head segment (456); adult brain (1177); ocellar nerve (4); adult antennal nerve (10); adult pharyngeal nerve (3); accessory pharyngeal nerve (2); adult labial nerve (4); adult labial sensory neuron (27); adult maxillary nerve (3); adult external head (360); eye (358); head air sac (3); adult head sensillum (355); adult pericerebral fat mass (2); adult somatic muscle of head (10); adult labral nerve (1); adult frontal nerve (1)
Further genes annotated only to more specific terms: 715

Genes expressed here, continued:
- Gyg: (adult stage, mass spec)
- Irc: (adult stage, mass spec)
- ATPsynF: (adult stage, mass spec)
- Rab7: (adult stage, mass spec)
- CtsB: (adult stage, mass spec)
- CG12093: (adult stage, mass spec)
- Nhe3: (adult stage, mass spec)
- Lsd-2: (adult stage, mass spec)
- CG8303 (uncharacterized protein): (adult stage, mass spec)
- Cngl: (adult stage, northern) PMID:10886412; (adult stage, western) PMID:10886412; 2 more
- CG6659: (adult stage, mass spec)
- ergic53: (adult stage, mass spec)
- gammaSnap2: (adult stage, mass spec)
- Papst2 (PAPS transporter 2): (adult stage, mass spec)
- Calr: (adult stage, mass spec)
- CG43707: (adult stage, mass spec)
- salto: (adult stage, mass spec)
- CG10418: (adult stage, mass spec)
- wal: (adult stage, mass spec)
- Pgam5 (Phosphoglycerate mutase 5): (adult stage, mass spec)
- MFS17 (Major Facilitator Superfamily Transporter 17): (adult stage, mass spec)
- Eato: (adult stage, mass spec)
- Zasp66: (adult stage, mass spec)
- TM4SF: (adult stage, mass spec)
- Aladin: (adult stage, mass spec)
- kst (karst): (adult stage, mass spec)
- St3 (Sulfotransferase 3): (adult stage, mass spec)
- Cpr100A: (adult stage, mass spec)
- PyK: (adult stage, mass spec)
- Rnp4F: (adult stage, transcript expression) PMID:9434193
- snf: (adult stage, mass spec)
- Daao2: (adult stage, mass spec)
- Rap1: (adult stage, mass spec)
- Prosap: (adult stage, mass spec)
- CG43693: (adult stage, mass spec)
- CG33090 (uncharacterized protein): (adult stage, mass spec)
- Nadsyn: (adult stage, mass spec)
- ND-B14.5A: (adult stage, mass spec)
- Pdh: (adult stage, mass spec)
- CG1309: (adult stage, mass spec)
- aln: (adult stage, mass spec)
- Vha68-2: (adult stage, mass spec)
- CG17646: (adult stage, mass spec)
- 5-HT7 (5-hydroxytryptamine (serotonin) receptor 7): (adult stage, northern) PMID:2174167
- CG33791: (adult stage, mass spec)
- snu: (adult stage, mass spec)
- CG1441: (adult stage, mass spec)
- Als2: (adult stage, mass spec)
- CG4957 (uncharacterized protein): (adult stage, mass spec)
- mAcon1: (adult stage, mass spec)
- AstC-R1: (adult stage, mass spec)
- coro: (adult stage, mass spec)
- deltaCOP: (adult stage, mass spec)
- dnc: (adult stage, mass spec)
- aPKC: (adult stage, mass spec)
- VhaPPA1-1: (adult stage, mass spec)
- GstT4: (adult stage, mass spec)
- CheA29a: (adult stage, northern) PMID:11904775
- Sec24CD: (adult stage, mass spec)
- capu: (adult stage, mass spec)
- Lac (Lachesin): (adult stage, mass spec)
- CG43367: (adult stage, mass spec)
- CG34129: (adult stage, mass spec)
- sel: (adult stage, mass spec)
- CG31904: (adult stage, northern) PMID:17443808
- Hip14: (adult stage, mass spec)
- eIF2Bepsilon: (adult stage, mass spec)
- Reg-17: (adult stage, northern) PMID:8749395
- unc-104: (adult stage, mass spec)
- Pgm1: (adult stage, mass spec)
- Cyp4aa1: (adult stage, mass spec)
- Coq4: (adult stage, mass spec)
- CG7506: (adult stage, mass spec)
- gammaTub23C: (adult stage, mass spec)
- cup: (adult stage, mass spec)
- Uqcc1 (Ubiquinol-cytochrome c reductase complex assembly factor 1): (adult stage, mass spec)
- PEK (pancreatic eIF-2alpha kinase): (adult stage, mass spec)
- Cyp40: (adult stage, mass spec)
- CG17930: (adult stage, mass spec)
- fbl: (adult stage, mass spec)
- CG15864: (adult stage, mass spec)
- Cbp80: (adult stage, mass spec)
- Suv3: (adult stage, mass spec)
- PhKgamma: (adult stage, mass spec)
- kl-5: (adult stage, mass spec)
- CG11127: (adult stage, mass spec)
- Cpes: (adult stage, mass spec)
- CG4781: (adult stage, mass spec)
- CG12974: (adult stage, mass spec)
- betaCOP: (adult stage, mass spec)
- CG8507: (adult stage, mass spec)
- CG18081: (adult stage, mass spec)
- Ugt36F1: (adult stage, mass spec)
- Miro: (adult stage, mass spec)
- CG8745 (uncharacterized protein): (adult stage, mass spec)
- Nup358: (adult stage, mass spec)
- SCAP: (adult stage, mass spec)
- Nlg4: (adult stage, mass spec)
- CG18542: (adult stage, mass spec)
- gny: (adult stage, mass spec)
- CG16935: (adult stage, mass spec)
- AkhR: (adult stage, mass spec)
- Hsp60A: (adult stage, mass spec)
- Pfdn5: (adult stage, mass spec)
- Act57B: (adult stage, mass spec)
- CG16972: (adult stage, mass spec)
- CG34130: (adult stage, mass spec)
- PIG-U: (adult stage, mass spec)
- CG4042: (adult stage, mass spec)
- Obsc: (adult stage, mass spec)
- brp: (adult stage, mass spec)
- CG1213 (uncharacterized protein): (adult stage, mass spec)
- CG5196: (adult stage, mass spec)
- CG18233: (adult stage, mass spec)
- CG7295: (adult stage, mass spec)
- GstT1: (adult stage, mass spec)
- Cubn: (adult stage, mass spec)
- Cow: (adult stage, mass spec)
- CG32066: (adult stage, mass spec)
- CG13674: (adult stage, mass spec)
- mRNA-cap: (adult stage, mass spec)
- mRpL4: (adult stage, mass spec)
- mir-124: (adult stage, northern) PMID:22347817
- gammaTub37C: (adult stage, mass spec)
- CG11170: (adult stage, mass spec)
- Ugt37D1: (adult stage, mass spec)
- Tmx3: (adult stage, mass spec)
- mbf1: (adult stage, mass spec)
- Patronin (patronin): (adult stage, mass spec)
- Slc25A46a: (adult stage, mass spec)
- eIF2A: (adult stage, mass spec)
- CG2076: (adult stage, mass spec)
- RpL6: (adult stage, mass spec)
- CG10514: (adult stage, mass spec)
- mAcon2: (adult stage, mass spec)
- mEFTu1: (adult stage, mass spec)
- FASN2: (adult stage, mass spec)
- g: (adult stage, mass spec)
- CG9240: (adult stage, mass spec)
- CG12213: (adult stage, mass spec)
- PIG-B: (adult stage, mass spec)
- CG6891: (adult stage, mass spec)
- CG42353: (adult stage, mass spec)
- fw: (adult stage, mass spec)
- mnd: (adult stage, mass spec)
- Rh6: (adult stage, mass spec); (adult stage, northern) PMID:9109375
- mRpL3: (adult stage, mass spec)
- CG4829: (adult stage, mass spec)
- blw (bellwether): (adult stage, mass spec)
- Cht2: (adult stage, mass spec)
- antr: (adult stage, mass spec)
- egr: (adult stage, mass spec)
- Cyp4ac1: (adult stage, mass spec)
- VhaAC39-1: (adult stage, mass spec)
- Tmep: (adult stage, mass spec)
- dind: (adult stage, mass spec)
- Men: (adult stage, mass spec)
- CG10527: (adult stage, mass spec)
- Rox8: (adult stage, mass spec)
- Nacalpha: (adult stage, mass spec)
- MFS15 (Major Facilitator Superfamily Transporter 15): (adult stage, mass spec)
- CkIIalpha: (adult stage, mass spec)
- CG3638: (adult stage, mass spec)
- MCU: (adult stage, mass spec)
- alpha-Est5: (day 1 of adulthood, northern) PMID:12974951
- hfp: (adult stage, mass spec)
- Ugt301D1: (adult stage, mass spec)
- lectin-24Db: (adult stage, mass spec)
- mRpS17: (adult stage, mass spec)
- Nrx-IV: (adult stage, mass spec)
- mir-1000: (adult stage, RT-PCR) PMID:25643297
- M6: (adult stage, mass spec); (adult stage, in situ reporter) PMID:21603606
- Hrd3: (adult stage, mass spec)
- Syx8: (adult stage, mass spec)
- RFeSP: (adult stage, mass spec)
- Snap25 (Synaptosomal-associated protein 25kDa): (adult stage, mass spec)
- CG31265: (adult stage, mass spec)
- CG34460: (adult stage, mass spec)
- Bap170: (adult stage, mass spec)
- CG7646: (adult stage, mass spec)
- Nep3: (adult stage, mass spec)
- peng: (adult stage, mass spec)
- ScpX: (adult stage, mass spec)
- mbc: (adult stage, mass spec)
- wupA: (adult stage, mass spec)
- Arp3: (adult stage, mass spec)
- CG3589: (adult stage, mass spec)
- Npc2b (Niemann-Pick type C-2b): (adult stage, mass spec)
- Task7: (adult stage, northern) PMID:17074048
- CG45089: (adult stage, mass spec)
- CG10383: (adult stage, mass spec)
- Arl8: (adult stage, mass spec)
- ttm50: (adult stage, mass spec)
- nSyb: (adult stage, mass spec)
- nAChRalpha5: (adult stage, mass spec)
- ATPsynG: (adult stage, mass spec)
- CG2004: (adult stage, mass spec)
- h-cup (heineken-cup): (adult stage, mass spec)
- Lam: (adult stage, mass spec)
- Agps: (adult stage, mass spec)
- pdgy: (adult stage, mass spec)
- kl-2: (adult stage, mass spec)
- fwe: (adult stage, mass spec)
- Cyp4g15: (adult stage, mass spec)
- RpL29: (adult stage, mass spec)
- CG4577: (adult stage, mass spec)
- Lerp: (adult stage, mass spec)
- Cpr64Aa: (adult stage, mass spec)
- LBR: (adult stage, mass spec)
- Sec6: (adult stage, mass spec)
- CG15096: (adult stage, mass spec)
- Tomosyn: (adult stage, mass spec)
- CG9628 (uncharacterized protein): (adult stage, mass spec)
- CG4619: (adult stage, mass spec)
- CG5850: (adult stage, mass spec)
- robo1: (adult stage, western) PMID:18215236
- DppIII: (adult stage, mass spec)
- Drip (drip): (adult stage, mass spec)
- CG3662 (uncharacterized protein): (adult stage, mass spec)
- CG7992: (adult stage, mass spec)
- CG3107 (uncharacterized protein): (adult stage, mass spec)
- ND-20L: (adult stage, mass spec)
- CG15543: (adult stage, mass spec)
- CG15635: (adult stage, mass spec)
- Spase22-23: (adult stage, mass spec)
- GstZ2: (adult stage, mass spec)
- mtgo (miles to go): (adult stage, mass spec)
- Mgat1: (adult stage, mass spec)
- CG32641: (adult stage, mass spec)
- CG4409: (adult stage, mass spec)
- tipE: (adult stage, northern) PMID:7789768
- CG8526: (adult stage, mass spec)
- CG10738: (adult stage, mass spec)
- CG13284: (adult stage, mass spec)
- CG13601: (adult stage, mass spec)
- CG32052: (adult stage, mass spec)
- Fas1 (Fasciclin 1): (adult stage, mass spec)
- CG13531: (adult stage, mass spec)
- Inx2: (adult stage, mass spec)
- sls: (adult stage, mass spec)
- Ccdc56: (adult stage, mass spec)
- dysc (dyschronic): (adult stage, western) PMID:22532808; (adult stage, mass spec)
- Fatp2: (adult stage, mass spec)
- alphaSnap: (adult stage, mass spec)
- CG5823: (adult stage, mass spec)
- Gycbeta100B: (adult stage, mass spec); (adult stage, northern) PMID:7797526
- Tsp2A: (adult stage, mass spec)
- Cyp6a2: (adult stage, mass spec)
- EMC3: (adult stage, mass spec)
- dnd: (adult stage, mass spec)
- CG9101: (adult stage, mass spec)
- unc-13: (adult stage, mass spec); (adult stage, northern) PMID:9813038
- fmt: (adult stage, mass spec)
- Exo70: (adult stage, mass spec)
- anon-4Ca: (adult stage, northern) PMID:2121596
- CG32591: (adult stage, mass spec)
- EloC: (adult stage, mass spec)
- Mkk4: (adult stage, mass spec)
- CG1407: (adult stage, mass spec)
- Cyp4ad1: (adult stage, mass spec)
- Nplp2: (adult stage, mass spec)
- Gnpnat: (adult stage, mass spec)
- RpL13: (adult stage, mass spec)
- Vajk1 (Vajk1): (adult stage, mass spec)
- bond: (adult stage, RT-PCR) PMID:26369287; (adult stage, mass spec)
- Coprox: (adult stage, mass spec)
- CG31793: (adult stage, mass spec)
- RpL11: (adult stage, mass spec)
- CG10602: (adult stage, mass spec)
- ninaC: (adult stage, mass spec); (adult stage, western) PMID:2449973
- Nepl19: (adult stage, mass spec)
- Echs1: (adult stage, mass spec)
- Tudor-SN: (adult stage, mass spec)
- CG7872: (adult stage, mass spec)
- CG31548 (uncharacterized protein): (adult stage, mass spec)
- CG31178: (adult stage, mass spec)
- CG10132: (adult stage, mass spec)
- AIMP2: (adult stage, mass spec)
- Gnmt: (adult stage, mass spec)
- CG30423: (adult stage, mass spec)
- Hrs: (adult stage, mass spec)
- SdhB: (adult stage, mass spec); (adult stage, northern) PMID:7958999
- Ntf-2: (adult stage, mass spec)
- Sec61beta (Sec61 beta subunit): (adult stage, mass spec)
- Npc2h: (adult stage, mass spec)
- GstE9 (Glutathione S transferase E9): (adult stage, mass spec)
- CG9372: (adult stage, mass spec)
- ATPsynD: (adult stage, mass spec)
- Porin2: (adult stage, mass spec)
- PIP82 (PIP82): (adult stage, mass spec)
- CG14740: (adult stage, mass spec)
- Octbeta3R (Octopamine beta3 receptor): (adult stage, mass spec)
- vri (vrille): (adult stage, northern) PMID:10612401; (adult stage, microarray) PMID:16938865
- CG13442 (uncharacterized protein): (adult stage, mass spec)
- cac: (adult stage, mass spec)
- CG4666: (adult stage, mass spec)
- CG5854: (adult stage, mass spec)
- AdoR: (adult stage, mass spec)
- CG13220: (adult stage, mass spec)
- Rat1: (adult stage, mass spec)
- CG5946: (adult stage, mass spec)
- cu: (adult stage, mass spec)
- RpS10b: (adult stage, mass spec)
- CG12493: (adult stage, mass spec)
- Idgf4: (adult stage, mass spec)
- CG1750: (adult stage, mass spec)
- CG6231: (adult stage, mass spec)
- CG17472 (uncharacterized protein): (adult stage, mass spec)
- CG32488: (adult stage, mass spec)
- CG32206: (adult stage, mass spec)
- TotX: (adult stage, mass spec)
- CG1416: (adult stage, mass spec)
- CG8997: (adult stage, mass spec)
- Past1: (adult stage, mass spec)
- CG8516: (adult stage, mass spec)
- CG5001: (adult stage, mass spec)
- Vajk2: (adult stage, mass spec)
- Dbct: (adult stage, mass spec)
- CG3483: (adult stage, mass spec)
- Tom70: (adult stage, mass spec)
- Mul1: (adult stage, mass spec)
- CG9394: (adult stage, mass spec)
- Arfrp1: (adult stage, mass spec)
- CG4907: (adult stage, mass spec)
- Dbp73D: (adult stage, mass spec)
- rngo: (adult stage, mass spec)
- Vta1: (adult stage, mass spec)
- CG10333: (adult stage, mass spec)
- side-II: (adult stage, mass spec)
- nAChRalpha7: (adult stage, mass spec)
- CG31760: (adult stage, mass spec)
- ox: (adult stage, mass spec)
- Clbn: (adult stage, mass spec)
- Prosbeta1: (adult stage, mass spec)
- Uch: (adult stage, mass spec)
- Trs31: (adult stage, mass spec)
- CG5149: (adult stage, mass spec)
- per: (adult stage, RT-PCR) PMID:19726650; (adult stage, western) PMID:22196332; 4 more
- fru: (adult stage, northern) PMID:8978612
- Lar: (adult stage, mass spec)
- LeuRS: (adult stage, mass spec)
- Phb1: (adult stage, mass spec)
- Ltn1: (adult stage, mass spec)
- PpD3: (adult stage, mass spec)
- CG13793: (adult stage, mass spec); (adult stage, northern) PMID:17443808
- saturn: (adult stage, mass spec)
- pix: (adult stage, mass spec)
- CG40045: (adult stage, mass spec)
- CG9008: (adult stage, mass spec)
- mRpS7: (adult stage, mass spec)
- Spase25: (adult stage, mass spec)
- Hexo2 (Hexosaminidase 2): (adult stage, mass spec)
- axed: (adult stage, mass spec)
- CG10749: (adult stage, mass spec)
- CG10505: (adult stage, mass spec)
- rg: (adult stage, western) PMID:23100440; (adult stage, mass spec)
- eIF2Bbeta: (adult stage, mass spec)
- CG10863: (adult stage, mass spec)
- CG1827: (adult stage, mass spec)
- COX5BL: (adult stage, mass spec)
- CG10339: (adult stage, mass spec)
- CG17734: (adult stage, mass spec)
- CG15293: (adult stage, mass spec)
- Oatp74D: (adult stage, mass spec)
- CG8379 (uncharacterized protein): (adult stage, mass spec)
- Rh2: (adult stage, northern) PMID:2936466; (adult stage, mass spec)
- tilB: (adult stage, RT-PCR) PMID:20215474
- CG9281: (adult stage, mass spec)
- Hcf: (adult stage, mass spec)
- drd: (adult stage, mass spec)
- Mdh2: (adult stage, mass spec)
- Ptp4E: (adult stage, mass spec)
- CG32548: (adult stage, mass spec)
- Cyp6v1: (adult stage, mass spec)
- CG4293: (adult stage, mass spec)
- CG13630: (adult stage, mass spec)
- CG42260: (adult stage, mass spec)
- CheB42a: (adult stage, northern) PMID:11904775
- Vha16-3: (adult stage, mass spec)
- Nulp1: (adult stage, mass spec)
- CG31288: (adult stage, mass spec)
- CG13795: (adult stage, northern) PMID:17443808; (adult stage, mass spec)
- ND-B16.6: (adult stage, mass spec)
- CG42375: (adult stage, mass spec)
- gzl: (adult stage, mass spec)
- Pvf3: (adult stage, mass spec)
- Cyp4p2: (adult stage, mass spec)
- Tina-1: (adult stage, mass spec)
- Rbcn-3B: (adult stage, mass spec)
- nrv3: (adult stage, western) PMID:20336468; (adult stage, mass spec)
- Fim: (adult stage, mass spec)
- CG12374: (adult stage, mass spec)
- Mlc-c: (adult stage, mass spec)
- SmydA-2: (adult stage, mass spec)
- roh: (adult stage, mass spec)
- Faf2: (adult stage, mass spec)
- CAH7: (adult stage, mass spec)
- Usp8 (Ubiquitin specific protease 8): (adult stage, mass spec)
- Ugt50B3: (adult stage, mass spec)
- Rho1: (adult stage, mass spec)
- ATP6AP2: (adult stage, mass spec)
- HtrA2: (adult stage, mass spec)
- nAChRbeta3 (nicotinic Acetylcholine Receptor beta3): (adult stage, mass spec)
- promL: (adult stage, mass spec)
- CG5913: (adult stage, mass spec)
- Hmu: (adult stage, mass spec)
- CG42638: (adult stage, mass spec)
- CG5539: (adult stage, mass spec)
- Caf1-55: (adult stage, mass spec)
- CG45078: (adult stage, mass spec)
- CG3149: (adult stage, mass spec)
- Klp59D: (adult stage, mass spec)
- CG1368: (adult stage, mass spec)
- Rab26: (adult stage, mass spec)
- stnA: (adult stage, western) PMID:8844157
- Ugt37A3: (adult stage, mass spec)
- se: (adult stage, mass spec)
- Oamb (Octopamine receptor in mushroom bodies): (adult stage, northern) PMID:9570796
- CG11601: (adult stage, mass spec)
- CG2841: (adult stage, mass spec)
- Hex-t2: (adult stage, mass spec)
- Sec63: (adult stage, mass spec)
- krz: (adult stage, mass spec)
- Pdf: (adult stage, northern) PMID:9615286
- CG14445: (adult stage, mass spec)
- kcc: (adult stage, RT-PCR) PMID:12864912; (adult stage, northern) PMID:17443808; 2 more
- RpL23A: (adult stage, mass spec)
- CG8728 (uncharacterized protein): (adult stage, mass spec)
- Ndfip: (adult stage, mass spec)
- RtGEF: (adult stage, mass spec)
- CG15394 (uncharacterized protein): (adult stage, mass spec)
- DIP-delta: (adult stage, mass spec)
- Datp: (adult stage, mass spec)
- Sam-S: (adult stage, mass spec)
- Cnx14D: (adult stage, mass spec)
- Sirt4: (adult stage, mass spec)
- CG10616: (adult stage, mass spec)
- Galphao: (adult stage, RT-PCR) PMID:20047983; (adult stage, mass spec)
- Cpr66D: (adult stage, mass spec)
- ArfGAP1: (adult stage, mass spec)
- Nprl2: (adult stage, mass spec)
- PIG-X: (adult stage, mass spec)
- Hem: (adult stage, mass spec)
- CG4133 (uncharacterized protein): (adult stage, mass spec)
- CG9018: (adult stage, mass spec)
- Golgin245: (adult stage, mass spec)
- hay (haywire): (adult stage, mass spec)
- ND-B14: (adult stage, mass spec)
- Cyt-b5: (adult stage, mass spec)
- Ald1: (adult stage, mass spec)
- Cubn2 (Cubilin 2): (adult stage, mass spec)
- CG12111: (adult stage, mass spec)
- alpha-Man-Ia: (adult stage, mass spec); (adult stage, northern) PMID:7729592
- Nepl21: (adult stage, mass spec)
- MFS1: (adult stage, mass spec)
- Stim: (adult stage, mass spec)
- Hmgcr: (adult stage, mass spec)
- Fatp3: (adult stage, mass spec)
- Rh50: (adult stage, mass spec)
- CG34220: (adult stage, mass spec)
- Gdh: (adult stage, mass spec)
- flr: (adult stage, mass spec)
- Cmpk (Cytidine/uridine monophosphate kinase 1): (adult stage, mass spec)
- sut1: (adult stage, mass spec)
- mor: (adult stage, mass spec)
- CYLD: (adult stage, mass spec); (adult stage, RT-PCR) PMID:17553907
- CaMKII (Calcium/calmodulin-dependent protein kinase II): (adult stage, western) PMID:8380587; (adult stage, protein expression) PMID:1910789; 3 more
- Chsy: (adult stage, mass spec)
- CG12194: (adult stage, mass spec)
- mib2: (adult stage, mass spec)
- CAH9: (adult stage, mass spec)
- MRG15: (adult stage, mass spec)
- mRpL44: (adult stage, mass spec)
- Rpn2: (adult stage, mass spec)
- rudhira: (adult stage, mass spec)
- CG41378: (adult stage, mass spec)
- TFAM: (adult stage, mass spec)
- CG13784: (adult stage, mass spec)
- ocn: (adult stage, mass spec)
- CG1910: (adult stage, mass spec)
- C1GalTA: (adult stage, mass spec)
- orion: (adult stage, mass spec)
- Rtnl1: (adult stage, mass spec)
- Mpc1: (adult stage, mass spec)
- Spn77Bc: (adult stage, mass spec)
- anon-64Bg: (adult stage, northern) PMID:7789768
- mRpS31: (adult stage, mass spec)
- Patj: (adult stage, mass spec)
- P32: (adult stage, mass spec)
- EMC4: (adult stage, mass spec)
- Sema2a (Semaphorin 2a): (adult stage, mass spec)
- to: (adult stage, northern) PMID:12435630
- CG1265: (adult stage, mass spec)
- Tango4: (adult stage, mass spec)
- vnd: (adult stage, RT-PCR) PMID:21422076
- Srp9: (adult stage, mass spec)
- PGRP-LE: (adult stage, mass spec)
- CG5569: (adult stage, mass spec)
- CG4174 (uncharacterized protein): (adult stage, mass spec)
- CG4607: (adult stage, mass spec)
- CG5958: (adult stage, mass spec)
- BckdhA: (adult stage, mass spec)
- Hydr1: (adult stage, mass spec)
- Dbp80: (adult stage, mass spec)
- CG10512: (adult stage, mass spec)
- eIF3k: (adult stage, mass spec)
- CG6287: (adult stage, mass spec)
- nSMase: (adult stage, mass spec)
- CG6638: (adult stage, mass spec)
- CG34384: (adult stage, mass spec)
- stnB: (adult stage, mass spec); (adult stage, western) PMID:8844157
- Atat: (adult stage, mass spec)
- kune: (adult stage, mass spec)
- Slik: (adult stage, mass spec)
- bru1 (bruno 1): (adult stage, mass spec)
- Ork1: (adult stage, mass spec)
- mGluR: (adult stage, mass spec)
- Fas3: (adult stage, mass spec)
- chp: (adult stage, mass spec); (adult stage, northern) PMID:17443808
- CG14736: (adult stage, mass spec)
- CG12945: (adult stage, mass spec)
- CG3356: (adult stage, mass spec)
- Gapdh2: (adult stage, mass spec)
- CG18787: (adult stage, mass spec)
- sNPF: (adult stage, mass spec)
- LRP1: (adult stage, mass spec)
- Pgant6: (adult stage, mass spec)
- CG15617: (adult stage, mass spec)
- gNacalpha: (adult stage, mass spec)
- RpS9: (adult stage, mass spec)
- pAbp: (adult stage, mass spec)
- Hsdl2: (adult stage, mass spec)
- Sec23: (adult stage, mass spec)
- Ctl2: (adult stage, mass spec)
- Reg-21: (adult stage, northern) PMID:8749395
- SIDL: (adult stage, mass spec); (adult stage, RT-PCR) PMID:20550966
- mRpS6: (adult stage, mass spec)
- Atg2: (adult stage, RT-PCR) PMID:18059160
- ATPsynepsilonL: (adult stage, mass spec)
- Tektin-A: (adult stage, mass spec)
- Zw: (adult stage, mass spec)
- betaNACtes4: (adult stage, mass spec)
- r2d2: (adult stage, mass spec)
- eIF3i: (adult stage, mass spec)
- CG9920: (adult stage, mass spec)
- Mlp60A: (adult stage, mass spec)
- l(3)neo43: (adult stage, mass spec)
- slo: (adult stage, mass spec); (adult stage, transcript expression) PMID:1857984
- CG14615: (adult stage, mass spec)
- kairos: (adult stage, mass spec)
- RanGAP: (adult stage, mass spec)
- Cox11: (adult stage, mass spec)
- eIF3g1: (adult stage, mass spec)
- CG17593: (adult stage, mass spec)
- Spn42Dd: (adult stage, mass spec)
- Ndf: (adult stage, mass spec)
- CG34041: (adult stage, mass spec)
- mRpS24: (adult stage, mass spec)
- CG5021: (adult stage, mass spec)
- Fatp1: (adult stage, mass spec)
- Ugt35A1: (adult stage, mass spec)
- CG14034: (adult stage, mass spec)
- Nup58: (adult stage, mass spec)
- RpL14: (adult stage, mass spec)
- RpS2: (adult stage, mass spec)
- Smn: (adult stage, western) PMID:18791638
- CG3803: (adult stage, mass spec)
- HmgD: (adult stage, mass spec)
- RanBPM: (adult stage, mass spec)
- sdt: (adult stage, mass spec)
- Scp2: (adult stage, mass spec)
- PIG-N: (adult stage, mass spec)
- Prosalpha7: (adult stage, mass spec)
- CG15306 (uncharacterized protein): (adult stage, mass spec)
- uzip: (adult stage, mass spec)
- Pu: (adult stage, mass spec)
- mt:ATPase6: (adult stage, mass spec)
- Traf-like: (adult stage, mass spec)
- osy: (adult stage, mass spec)
- Tps1: (adult stage, mass spec)
- Unc-115a: (adult stage, mass spec)
- Cpsf6: (adult stage, mass spec)
- ATPsyngamma: (adult stage, mass spec)
- CG18745: (adult stage, mass spec)
- Rac1: (adult stage, mass spec)
- Akr1B: (adult stage, mass spec)
- CG17919 (uncharacterized protein): (adult stage, RT-PCR) PMID:19309003
- arm: (adult stage, mass spec); (adult stage, in situ reporter) PMID:18245337
- b: (adult stage, mass spec)
- Pabp2: (adult stage, mass spec)
- beta'COP: (adult stage, mass spec)
- GlyT: (adult stage, northern) PMID:17443808; (adult stage, mass spec)
- CG42540: (adult stage, mass spec)
- scpr-A: (adult stage, mass spec)
- CG17221: (adult stage, mass spec)
- CG1542 (uncharacterized protein): (adult stage, mass spec)
- CG9485: (adult stage, mass spec)
- Nf1: (adult stage, mass spec)
- betaTry: (adult stage, mass spec)
- CG34242: (adult stage, mass spec)
- Gel: (adult stage, mass spec)
- CG7309: (adult stage, mass spec)
- AcCoAS: (adult stage, mass spec)
- Rab19: (adult stage, mass spec)
- CG7536: (adult stage, mass spec)
- CG6180: (adult stage, mass spec)
- Pkn: (adult stage, mass spec)
- PIG-V: (adult stage, mass spec)
- CG3191: (adult stage, mass spec)
- CG15534: (adult stage, mass spec)
- Cyp4ae1: (adult stage, mass spec)
- ACXA: (adult stage, mass spec)
- YME1L (YME1 like ATPase): (adult stage, mass spec)
- mIF2: (adult stage, mass spec)
- nes (nessy): (adult stage, mass spec)
- AOX3: (adult stage, mass spec)
- l(3)80Fg: (adult stage, mass spec)
- RpL24: (adult stage, mass spec)
- CG5819: (adult stage, mass spec)
- fl(2)d: (adult stage, western) PMID:10790389
- cwo: (adult stage, RT-PCR) PMID:17578908
- Ugt36A1: (adult stage, mass spec)
- ND-MWFE: (adult stage, mass spec)
- CG9302: (adult stage, mass spec)
- CG13032: (adult stage, mass spec)
- COX4: (adult stage, mass spec)
- DIP2: (adult stage, mass spec)
- Rab8: (adult stage, mass spec)
- Psa (Puromycin sensitive aminopeptidase): (adult stage, mass spec)
- ATPsynC: (adult stage, mass spec)
- Desat1: (adult stage, mass spec); (adult stage, RT-PCR) PMID:19829381
- CG6168: (adult stage, mass spec)
- l(2)efl: (adult stage, mass spec)
- GluRIA: (adult stage, mass spec)
- asrij (asrij): (adult stage, mass spec)
- Cul3: (adult stage, mass spec)
- CG1774 (uncharacterized protein): (adult stage, mass spec)
- oxt: (adult stage, mass spec)
- gbb: (adult stage, mass spec)
- Dic2: (adult stage, mass spec)
- Fib: (adult stage, mass spec)
- U2af50: (adult stage, mass spec)
- CLIP-190: (adult stage, mass spec)
- CG11155: (adult stage, mass spec)
- trpl: (adult stage, western) PMID:24013593; (adult stage, mass spec)
- Naprt: (adult stage, mass spec)
- CG31100: (adult stage, mass spec)
- qm: (adult stage, mass spec)
- kraken (kraken): (adult stage, mass spec)
- Noc2: (adult stage, mass spec)
- Acat2: (adult stage, mass spec)
- ChAT: (adult stage, mass spec)
- CG14621: (adult stage, mass spec)
- Fer3HCH: (day 3 of adulthood, RT-PCR) PMID:20565922; (adult stage, RT-PCR) PMID:20565922
- SCCRO3: (adult stage, mass spec)
- Mgat2: (adult stage, mass spec)
- CG3961: (adult stage, mass spec)
- wdb: (adult stage, mass spec)
- Cdc50: (adult stage, mass spec)
- CG44195 (uncharacterized protein): (adult stage, mass spec)
- AGO1: (adult stage, mass spec)
- Vps35 (Vacuolar protein sorting 35): (adult stage, mass spec)
- Reg-8: (adult stage, northern) PMID:8749395
- CG8329: (adult stage, mass spec)
- CG10413: (adult stage, RT-PCR) PMID:12864912; (adult stage, mass spec)
- ND-15: (adult stage, mass spec)
- HBS1: (adult stage, mass spec)
- CG42323: (adult stage, mass spec)
- Nmt (N-myristoyl transferase): (adult stage, mass spec)
- CG42354: (adult stage, mass spec)
- Tmtc4: (adult stage, mass spec)
- CG40498: (adult stage, mass spec)
- shrb: (adult stage, mass spec)
- Dhod: (adult stage, mass spec)
- Tpi: (adult stage, mass spec)
- Spn47C (Serpin 47C): (adult stage, mass spec)
- eIF2D (eukaryotic translation initiation factor 2D): (adult stage, mass spec)
- Syn: (adult stage, mass spec)
- Pp2A-29B: (adult stage, mass spec)
- Wdr82: (adult stage, mass spec)
- CG32486: (adult stage, mass spec)
- CG18178: (adult stage, mass spec)
- Mfe2: (adult stage, mass spec)
- CG3817: (adult stage, mass spec)
- M7BP: (adult stage, mass spec)
- PKD: (adult stage, mass spec)
- Cyt-c1L: (adult stage, mass spec)
- Cyp4d1: (adult stage, mass spec)
- Snx3: (adult stage, mass spec)
- Cat: (adult stage, mass spec)
- Ac3: (adult stage, mass spec); (adult stage, western) PMID:10656970
- ImpL2: (adult stage, mass spec)
- Nplp1: (adult stage, mass spec)
- DIP-epsilon: (adult stage, mass spec)
- CG33301: (adult stage, mass spec)
- CG1161: (adult stage, mass spec)
- Fitm (Fat storage inducing transmembrane protein): (adult stage, mass spec)
- Dera: (adult stage, mass spec)
- Nedd4: (adult stage, mass spec)
- RpS6 (Ribosomal protein S6): (adult stage, mass spec)
- CASK: (adult stage, mass spec); (adult stage, northern) PMID:8617233
- CG31915: (adult stage, mass spec)
- IleRS: (adult stage, mass spec)
- TyrR: (adult stage, northern) PMID:16274665
- GluClalpha: (adult stage, mass spec)
- Inos: (adult stage, mass spec)
- CG30172: (adult stage, mass spec)
- CG5662: (adult stage, mass spec)
- Vha16-5: (adult stage, mass spec)
- Mdh1: (adult stage, mass spec)
- Ptp61F: (adult stage, mass spec)
- loqs: (adult stage, mass spec)
- Nup107: (adult stage, mass spec)
- Svil: (adult stage, mass spec)
- CG5103: (adult stage, mass spec)
- ACXD: (adult stage, mass spec)
- wit: (adult stage, mass spec)
- CG31676 (uncharacterized protein): (adult stage, mass spec)
- LamC: (adult stage, mass spec)
- Sec22: (adult stage, mass spec)
- CG10550: (adult stage, mass spec)
- CAH13: (adult stage, mass spec)
- LKRSDH: (adult stage, mass spec)
- CG31637: (adult stage, mass spec)
- SCOT: (adult stage, mass spec)
- CG34166: (adult stage, mass spec)
- CG5033: (adult stage, mass spec)
- EndoA: (adult stage, mass spec)
- unc-13-4A: (adult stage, mass spec)
- CG7970: (adult stage, mass spec)
- Usp20-33 (Ubiquitin specific protease 20/33): (adult stage, mass spec)
- CCT3: (adult stage, mass spec)
- CG14270 (uncharacterized protein): (adult stage, mass spec)
- SppL: (adult stage, mass spec)
- NaPi-T: (adult stage, mass spec)
- RagA-B: (adult stage, mass spec)
- CG6701: (adult stage, mass spec)
- Scox: (adult stage, mass spec)
- Fkbp12: (adult stage, mass spec)
- CG7565: (adult stage, mass spec)
- CG8051: (adult stage, mass spec)
- CG10470 (uncharacterized protein): (adult stage, mass spec)
- CG5381 (uncharacterized protein): (adult stage, mass spec)
- vnc: (adult stage, mass spec)
- CG4658: (adult stage, mass spec)
- PCB: (adult stage, mass spec)
- CG42327: (adult stage, mass spec)
- Pgant7: (adult stage, mass spec)
- CG34447: (adult stage, mass spec)
- CG11357: (adult stage, mass spec)
- CG11425: (adult stage, mass spec)
- cpb: (adult stage, mass spec)
- Cyp4s3: (adult stage, mass spec)
- dock: (adult stage, mass spec)
- Sr-CI: (adult stage, mass spec)
- Alg3: (adult stage, mass spec)
- MRP: (adult stage, mass spec)
- Alp5: (adult stage, mass spec)
- spidey: (adult stage, mass spec)
- CG3734: (adult stage, mass spec)
- Veneno: (adult stage, mass spec)
- Droj2: (adult stage, mass spec)
- CG33080: (adult stage, mass spec)
- CanB: (adult stage, mass spec)
- mRpL40: (adult stage, mass spec)
- CG8202: (adult stage, mass spec)
- tinc: (adult stage, mass spec)
- Pi3K21B: (adult stage, mass spec); (adult stage, northern) PMID:9370280
- obe: (adult stage, mass spec)
- mop: (adult stage, mass spec)
- scb: (adult stage, mass spec)
- Membrin: (adult stage, mass spec)
- siz: (adult stage, mass spec)
- CG15136: (adult stage, mass spec)
- Jheh3: (adult stage, mass spec)
- hook: (adult stage, mass spec)
- Hsc70-5: (adult stage, mass spec)
- ldd: (adult stage, mass spec)
- fws: (adult stage, mass spec)
- Fit1: (adult stage, mass spec)
- CG7194: (adult stage, mass spec)
- Cul2: (adult stage, mass spec)
- Ggamma30A: (adult stage, RT-PCR) PMID:20047983; (adult stage, mass spec)
- Pgant8: (adult stage, mass spec)
- CG34355: (adult stage, mass spec)
